Focal adhesion
Rattus norvegicus, Wikipathways, Enrichment Map gene sets

Identifier: WP188

Genes (152):
Vtn, Ptk2, Itga3, Met, Sos1, Cav1, Map2k2, Itgb3, Mapk7, Rap1b, Itgal, Itgam, Lamb1, Pak1, Comp, Jun, Shc3, Shc1, Fgr, Tln1, Mapk12, Raf1, Srms, Itgb8, Mapk4,
Chad, Lamc2, Lama3, Mapk14, Hck, Gsk3b, Pik3ca, Tnn, Pdgfb, Itgb2, Itgax, Actb, Pak3, Thbs2, Thbs4, Egfr, Flt1, Pelo, Map2k6, Tnk1, Col6a2, Itga6, Itgb6, Hgf, Lamc1,
Bcar1, Vegfd, Pdgfra, Rap1a, Ppp1r12a, Itga2b, Tnc, Lama2, Akt1, Txk, Erbb2, Pdgfc, Blk, Actg1, Ibsp, Cdc42, Vcl, Cav3, Crk, Pik3r2, Lama4, Itgb5, Pxn, Rock2, Arhgap5,
Pik3cd, Pik3r5, Vegfc, Capn1, Akt3, Pak6, Pdgfa, Pdgfrb, Pdpk1, Pik3r1, Vegfb, Zyx, Pten, Ccnd1, Braf, Lama5, Bad, Pak4, Tnk2, Styk1, Tnr, Hras, Itgb1, Vasp, Mylk2,
Egf, Selenop, Actn1, Map2k3, Reln, Ccnd2, Col4a1, Itgad, Lamb3, Grb2, Col11a2, Ilk, Spp1, Src, Col1a2, Elk1, Itgav, Fyn, Itga4, Itgae, Rac1, Pak2, Mapk1, Col4a2, Pip5k1c,
Kdr, Map2k1, Col4a6, Igf1r, Itga9, Mylk, Itga8, Akt2, Rac2, Lamc3, Col11a1, Itga11, Pak5, Cav2, Mapk9, Diaph1, Tesk2, Ptk6, Mapk8, Pgf, Thbs1, Igf1, Vwf, Col5a1, Pik3cg,
Col1a1, Thbs3
